pachyonychia congenita 1
Homo sapiens, GenCC gene-disease validity submissions

Identifier: MONDO:0008173

Genes (1):
- KRT16 (keratin 16): strong (autosomal dominant, Ambry Genetics); strong (autosomal dominant, Genomics England PanelApp); strong (autosomal dominant, Labcorp Genetics (formerly Invitae)) PMID:10839714 PMID:10954990; strong (autosomal dominant, PanelApp Australia) PMID:8595410 PMID:10839714
